# CDK5

Organism: Homo sapiens
Source: Harmonizome dataset Kinase Library Serine Threonine Kinome Atlas
Set type: kinase
Association: substrate-kinase associations from high-thorughput phosphoproteomics data
Measurement: protein phosphorylation by PSPA

cyclin-dependent kinase 5. This gene encodes a proline-directed serine/threonine kinase that is a member of the cyclin-dependent kinase family of proteins. Unlike other members of the family, the protein encoded by this gene does not directly control cell cycle regulation. Instead the protein, which is predominantly expressed at high levels in mammalian postmitotic central nervous system neurons, functions in diverse processes such as synaptic plasticity and neuronal migration through phosphorylation of proteins required for cytoskeletal organization, endocytosis and exocytosis, and apoptosis. In humans, an allelic variant of the gene that results in undetectable levels of the protein has been associated with lethal autosomal recessive lissencephaly-7. Alternative splicing results in multiple transcript variants. [provided by RefSeq, May 2015] (NCBI Entrez Gene Database, 1020)

Genes (100):
- KMT2B (lysine methyltransferase 2B)
- KMT2D (lysine methyltransferase 2D)
- ZCCHC8 (zinc finger CCHC-type containing 8)
- ARID3A (AT-rich interaction domain 3A)
- NECAB2 (N-terminal EF-hand calcium binding protein 2)
- BBC3 (BCL2 binding component 3)
- ARHGEF40 (Rho guanine nucleotide exchange factor 40)
- FOXL2 (forkhead box L2)
- P2RY2 (purinergic receptor P2Y2)
- TANC2 (tetratricopeptide repeat, ankyrin repeat and coiled-coil containing 2)
- PRKAG2 (protein kinase AMP-activated non-catalytic subunit gamma 2)
- USP24 (ubiquitin specific peptidase 24)
- INPPL1 (inositol polyphosphate phosphatase like 1)
- CHAMP1 (chromosome alignment maintaining phosphoprotein 1)
- CACNA1H (calcium voltage-gated channel subunit alpha1 H)
- AFAP1 (actin filament associated protein 1)
- PERM1 (PPARGC1 and ESRR induced regulator, muscle 1)
- EP400 (E1A binding protein p400)
- BICC1 (BicC family RNA binding protein 1)
- MAP7D2 (MAP7 domain containing 2)
- SUV39H1 (SUV39H1 histone lysine methyltransferase)
- WTIP (WT1 interacting protein)
- EPS8L2 (EPS8 signaling adaptor L2)
- TEPSIN (TEPSIN adaptor related protein complex 4 accessory protein)
- E2F4 (E2F transcription factor 4)
- NKX2-4 (NK2 homeobox 4)
- ZNF608 (zinc finger protein 608)
- ZMYM3 (zinc finger MYM-type containing 3)
- ADD2 (adducin 2)
- CCDC137 (coiled-coil domain containing 137)
- STMN2 (stathmin 2)
- RBL1 (RB transcriptional corepressor like 1)
- KCNQ3 (potassium voltage-gated channel subfamily Q member 3)
- SEC62 (SEC62 preprotein translocation factor)
- PHIP (PHIP subunit of CUL4-Ring ligase complex)
- BCL11B (BCL11 transcription factor B)
- MAGI3 (membrane associated guanylate kinase, WW and PDZ domain containing 3)
- CNOT10 (CCR4-NOT transcription complex subunit 10)
- CDC42BPB (CDC42 binding protein kinase beta)
- APC2 (APC regulator of Wnt signaling pathway 2)
- REXO1 (RNA exonuclease 1 homolog)
- SH3PXD2B (SH3 and PX domains 2B)
- FAM178B (family with sequence similarity 178 member B)
- CCDC97 (coiled-coil domain containing 97)
- RABEPK (Rab9 effector protein with kelch motifs)
- PLPP6 (phospholipid phosphatase 6)
- PRR11 (proline rich 11)
- CDK5R2 (cyclin dependent kinase 5 regulatory subunit 2)
- BEST3 (bestrophin 3)
- KIF13B (kinesin family member 13B)
- MAP1A (microtubule associated protein 1A)
- KIAA1217 (KIAA1217)
- EMILIN1 (elastin microfibril interfacer 1)
- BCOR (BCL6 corepressor)
- PROSER3 (proline and serine rich 3)
- NIPBL (NIPBL cohesin loading factor)
- RB1 (RB transcriptional corepressor 1)
- ZFPL1 (zinc finger protein like 1)
- MZT2B (mitotic spindle organizing protein 2B)
- ZC3H13 (zinc finger CCCH-type containing 13)
- AKIRIN1 (akirin 1)
- ZNF335 (zinc finger protein 335)
- ZNF592 (zinc finger protein 592)
- DNLZ (DNL-type zinc finger)
- GAS2L1 (growth arrest specific 2 like 1)
- TBKBP1 (TBK1 binding protein 1)
- FBF1 (Fas binding factor 1)
- RAPGEF6 (Rap guanine nucleotide exchange factor 6)
- NHSL3 (NHS like 3)
- NCOA2 (nuclear receptor coactivator 2)
- MTX1 (metaxin 1)
- WNK3 (WNK lysine deficient protein kinase 3)
- COL9A2 (collagen type IX alpha 2 chain)
- BLTP3B (bridge-like lipid transfer protein family member 3B)
- LIG3 (DNA ligase 3)
- TAF4 (TATA-box binding protein associated factor 4)
- BRME1 (break repair meiotic recombinase recruitment factor 1)
- BEGAIN (brain enriched guanylate kinase associated)
- NOP9 (NOP9 nucleolar protein)
- TMC8 (transmembrane channel like 8)
- CAMSAP3 (calmodulin regulated spectrin associated protein family member 3)
- SPEG (striated muscle enriched protein kinase)
- PKN3 (protein kinase N3)
- CIC (capicua transcriptional repressor)
- MKI67 (marker of proliferation Ki-67)
- CRY2 (cryptochrome circadian regulator 2)
- TPR (translocated promoter region, nuclear basket protein)
- MED9 (mediator complex subunit 9)
- IQSEC1 (IQ motif and Sec7 domain ArfGEF 1)
- HDLBP (high density lipoprotein binding protein)
- FOXO1 (forkhead box O1)
- ZNF532 (zinc finger protein 532)
- MSL3 (MSL complex subunit 3)
- SVIL (supervillin)
- PPP1R3D (protein phosphatase 1 regulatory subunit 3D)
- VPS37D (VPS37D subunit of ESCRT-I)
- RIOK3 (RIO kinase 3)
- SCNM1 (sodium channel modifier 1)
- KIF1C (kinesin family member 1C)
- ANKRD34B (ankyrin repeat domain 34B)
